# Intercalated cell, Kidney, Renal cell carcinoma

Organism: Homo sapiens
Source: CellMarker 2.0
Tissue: Kidney
Condition: Renal cell carcinoma

Marker genes (1):
- FOXI1 (forkhead box I1): experiment (PMID 34099557)

Cell Ontology: CL:0005010
Papers: Single-cell analyses of renal cell cancers reveal insights into tumor microenvironment, cell of origin, and therapy response. Proceedings of the National Academy of Sciences of the United States of America 2021 (PMID 34099557)
